Organism: Gallus gallus
Source: miEAA, miRBase Chromosomes mature

microRNAs (2):
gga-miR-7478-3p, gga-miR-7478-5p

microRNA set: AADN04016299.1
